Polybia paulista: curated Gene Ontology annotations
Source: UniProt-GOA
Evidence codes: EXP inferred from experiment; IDA direct assay

chemotaxis (biological process, GO:0006935)
- P84389 (Polybine-2): involved in, IDA PMID:15572194
- P84388 (Polybine-1): involved in, IDA PMID:15572194

defense response to Gram-negative bacterium (biological process, GO:0050829)
- P0C1Q4 (Polybia-mastoparan-I): involved in, IDA PMID:16129513
- P0C1R0 (Polybia-CP): involved in, IDA PMID:16129513

defense response to Gram-positive bacterium (biological process, GO:0050830)
- P0C1Q4: involved in, IDA PMID:16129513
- P0C1R0: involved in, IDA PMID:16129513

positive regulation of chemotaxis (biological process, GO:0050921)
- P0C1Q4: involved in, IDA PMID:16129513
- P0C1R0: involved in, IDA PMID:16129513

positive regulation of mast cell degranulation (biological process, GO:0043306)
- P84389: involved in, IDA PMID:15572194
- P84388: involved in, IDA PMID:15572194

venom-mediated disruption of extracellular matrix in another organism (biological process, GO:0044523)
- P86687 (Hyaluronidase): involved in, IDA PMID:23305623

venom-mediated mast cell degranulation (biological process, GO:0044480)
- P84915 (Polybia-MP-II): involved in, IDA PMID:15150833
- P84914 (Polybia-mastoparan-III): involved in, IDA PMID:15150833

IgE binding (molecular function, GO:0019863)
- P86687: enables, IDA PMID:24593966

hyalurononglucosaminidase activity (molecular function, GO:0004415)
- P86687: enables, IDA PMID:23305623; enables, IDA PMID:22519534

extracellular region (cellular component, GO:0005576)
- P86687: located in, IDA PMID:23305623; located in, IDA PMID:22519534
- P84389: located in, IDA PMID:15572194
- P84388: located in, IDA PMID:15572194
- P0C1Q4: located in, IDA PMID:16129513
- P84915: located in, EXP PMID:19463874; located in, IDA PMID:15150833
- P84914: located in, EXP PMID:19463874; located in, IDA PMID:15150833
- P86686 (Venom allergen 5): located in, EXP PMID:24308509; located in, EXP PMID:20540563
- P0DX55 (Peptide Ppnp7): located in, EXP PMID:32589997
- A2VBC4 (Phospholipase A1): located in, EXP PMID:17761205
- P0C1R0: located in, IDA PMID:16129513
